mitochondrial RNA metabolic process
Homo sapiens, miEAA, miRPathDB GO Biological process mature

microRNAs (1):
hsa-miR-16-5p
